Organism: Caenorhabditis elegans
Source: WormEnrichr library Phenotypes WormBase 2018
Set type: genes associated with a phenotype

Genes (22):
- 21ur-15583 (ncRNA)
- atf-7 (Transcription factor atf-7)
- C13A2.8 (pseudo)
- ceh-38 (Homeobox protein ceh-38;One cut domain family member)
- dve-1 (Homeobox protein dve-1)
- dyn-1 (Dynamin)
- egl-18 (Putative transcription factor egl-18)
- elt-2 (Transcription factor elt-2)
- gei-17 (E3 SUMO-protein ligase gei-17)
- hsf-1 (Heat shock transcription factor hsf-1)
- mkk-4 (MAP kinase kinase mkk-4)
- nsy-1 (Mitogen-activated protein kinase kinase kinase nsy-1;mitogen-activated protein kinase kinase kinase)
- pmk-1 (Mitogen-activated protein kinase pmk-1)
- pqn-96 (Prion-like-(Q/N-rich) domain-bearing protein 96)
- rab-5 (small monomeric GTPase)
- sek-1 (Dual specificity mitogen-activated protein kinase kinase sek-1)
- set-16 (PHD-type domain-containing protein)
- srd-42 (Serpentine Receptor, class D (Delta))
- sta-2 (Signal transducer and activator of transcription b)
- tir-1 (ADP-ribosyl cyclase/cyclic ADP-ribose hydrolase;NAD(+) hydrolase tir-1;Sterile alpha and TIR motif-containing protein 1)
- tlf-1 (TATA box-binding protein-like 1)
- zip-2 (Transcription factor zip-2)

Gene set: pathogen induced gene expression variant WBPhenotype:0001857
